Organism: Homo sapiens
Source: Gene Ontology annotations
Aspect: biological process
Evidence codes: IBA biological aspect of ancestor; IEA electronic annotation; IMP mutant phenotype

Genes annotated directly (2):
- DNAJC17 (DnaJ heat shock protein family (Hsp40) member C17): involved in, IBA
- TFIP11 (tuftelin interacting protein 11): involved in, IMP PMID:19103666; IEA; IBA

GO term: spliceosomal complex disassembly
Disassembly of a spliceosomal complex with the ATP-dependent release of the product RNAs, one of which is composed of the joined exons. In cis splicing, the other product is the excised sequence, often a single intron, in a lariat structure.
Identifier: GO:0000390
Synonyms: spliceosome complex disassembly
Parent terms: is a protein-RNA complex disassembly; part of mRNA splicing, via spliceosome
